crypt of Lieberkuhn of ileum
Mus musculus, Alliance of Genome Resources curated wild-type expression

Identifier: EMAPA:37839
Parent terms: is a small intestine crypt of lieberkuhn; part of ileum
Aspect: anatomical structure

Genes expressed here (5):
- Birc5 (baculoviral IAP repeat-containing 5): (TS28, RNA in situ) PMID:9990045
- Cdh1 (cadherin 1): (TS28, immunohistochemistry) PMID:7493641
- Cdx1 (caudal type homeobox 1): (TS28, RNA in situ) PMID:11040183
- Htr2b (5-hydroxytryptamine (serotonin) receptor 2B): (TS28, RNA in situ) PMID:10627607
- Mmp7 (matrix metallopeptidase 7): (TS28, RNA in situ) PMID:7579699
